Organism: Homo sapiens
Source: miEAA, GO Annotations indirect mature

microRNAs (265):
hsa-miR-588, hsa-miR-103a-2-5p, hsa-miR-6799-5p, hsa-miR-548c-3p, hsa-miR-4435, hsa-let-7d-5p, hsa-miR-590-3p, hsa-miR-363-3p, hsa-miR-4433a-3p, hsa-miR-642a-5p, hsa-miR-455-5p, hsa-miR-515-3p, hsa-miR-31-3p, hsa-miR-7977, hsa-miR-155-5p, hsa-miR-98-5p, hsa-miR-4533, hsa-miR-1207-3p, hsa-miR-8082, hsa-let-7b-5p, hsa-miR-216b-3p, hsa-miR-619-5p, hsa-miR-4701-5p, hsa-miR-3130-3p, hsa-miR-6856-5p,
hsa-miR-153-5p, hsa-miR-4265, hsa-miR-24-3p, hsa-miR-4540, hsa-miR-6759-5p, hsa-miR-3929, hsa-miR-7106-5p, hsa-miR-491-5p, hsa-miR-5586-5p, hsa-miR-370-5p, hsa-miR-92a-3p, hsa-miR-507, hsa-miR-573, hsa-miR-6731-5p, hsa-miR-2277-3p, hsa-miR-7155-3p, hsa-miR-3151-5p, hsa-miR-4320, hsa-miR-939-5p, hsa-miR-1273h-5p, hsa-miR-92b-3p, hsa-miR-133a-3p, hsa-miR-4650-3p, hsa-miR-603, hsa-miR-6893-5p,
hsa-miR-6508-3p, hsa-miR-6808-5p, hsa-miR-3175, hsa-let-7e-5p, hsa-miR-591, hsa-miR-6515-3p, hsa-miR-520h, hsa-miR-6081, hsa-miR-4684-5p, hsa-miR-4534, hsa-miR-26a-5p, hsa-miR-4775, hsa-miR-1827, hsa-miR-6895-5p, hsa-miR-4322, hsa-miR-1-3p, hsa-miR-425-3p, hsa-miR-651-3p, hsa-let-7f-5p, hsa-miR-17-5p, hsa-miR-3664-3p, hsa-miR-7108-5p, hsa-miR-4753-5p, hsa-miR-590-5p, hsa-miR-106a-5p,
hsa-miR-526b-3p, hsa-miR-4728-5p, hsa-miR-141-3p, hsa-miR-6811-3p, hsa-miR-571, hsa-let-7i-5p, hsa-miR-130b-3p, hsa-miR-455-3p, hsa-miR-645, hsa-miR-4325, hsa-miR-1250-3p, hsa-let-7g-5p, hsa-miR-33b-3p, hsa-miR-30a-5p, hsa-miR-4500, hsa-miR-30d-5p, hsa-miR-5089-5p, hsa-miR-449b-3p, hsa-miR-548t-3p, hsa-miR-6134, hsa-miR-519d-3p, hsa-miR-149-3p, hsa-miR-27b-5p, hsa-miR-4793-3p, hsa-miR-3974,
hsa-miR-485-5p, hsa-miR-8085, hsa-miR-6514-5p, hsa-miR-513a-5p, hsa-miR-5688, hsa-miR-4699-3p, hsa-miR-6778-5p, hsa-miR-8485, hsa-miR-6734-3p, hsa-miR-6886-3p, hsa-miR-383-5p, hsa-miR-7703, hsa-miR-4722-5p, hsa-miR-6892-3p, hsa-miR-140-3p, hsa-miR-6796-5p, hsa-miR-548s, hsa-miR-3188, hsa-miR-5582-5p, hsa-miR-93-3p, hsa-miR-580-5p, hsa-miR-1233-5p, hsa-miR-6883-5p, hsa-miR-32-5p, hsa-miR-6752-3p,
hsa-miR-208a-5p, hsa-miR-561-3p, hsa-miR-106b-5p, hsa-miR-29b-3p, hsa-miR-181d-5p, hsa-miR-1229-3p, hsa-miR-6825-5p, hsa-miR-520g-3p, hsa-miR-498-5p, hsa-miR-659-3p, hsa-miR-452-3p, hsa-miR-5580-3p, hsa-miR-1296-5p, hsa-miR-6884-5p, hsa-miR-5087, hsa-miR-3612, hsa-miR-615-3p, hsa-miR-3120-5p, hsa-miR-6785-5p, hsa-miR-665, hsa-miR-18a-3p, hsa-miR-367-3p, hsa-miR-504-5p, hsa-miR-4649-3p, hsa-miR-1193,
hsa-miR-4747-5p, hsa-miR-6072, hsa-miR-4458, hsa-miR-218-5p, hsa-miR-4653-3p, hsa-miR-6077, hsa-miR-6831-5p, hsa-miR-30e-5p, hsa-miR-4512, hsa-miR-4668-5p, hsa-miR-3187-3p, hsa-miR-2467-5p, hsa-miR-193b-3p, hsa-miR-20b-5p, hsa-miR-30b-3p, hsa-miR-181a-5p, hsa-miR-5190, hsa-miR-7160-3p, hsa-miR-512-5p, hsa-miR-324-5p, hsa-miR-6861-5p, hsa-miR-33a-5p, hsa-miR-938, hsa-miR-4465, hsa-miR-4447,
hsa-miR-3150a-3p, hsa-miR-26b-5p, hsa-miR-10a-5p, hsa-miR-548aa, hsa-miR-1297, hsa-miR-340-5p, hsa-miR-181b-5p, hsa-miR-1343-5p, hsa-miR-6763-5p, hsa-miR-8064, hsa-miR-4519, hsa-miR-6771-5p, hsa-miR-181c-5p, hsa-miR-4296, hsa-miR-30c-5p, hsa-miR-3133, hsa-miR-3689b-3p, hsa-miR-6078, hsa-miR-7160-5p, hsa-miR-4715-5p, hsa-miR-4762-5p, hsa-miR-5694, hsa-miR-3939, hsa-miR-495-3p, hsa-miR-210-3p,
hsa-miR-3136-3p, hsa-miR-6891-3p, hsa-miR-555, hsa-miR-6506-5p, hsa-miR-208b-5p, hsa-miR-6715a-3p, hsa-let-7a-5p, hsa-miR-3975, hsa-miR-10b-5p, hsa-miR-4735-5p, hsa-miR-2113, hsa-miR-557, hsa-miR-6124, hsa-miR-5010-3p, hsa-miR-510-5p, hsa-miR-6812-3p, hsa-miR-2276-5p, hsa-miR-3689a-3p, hsa-let-7c-5p, hsa-miR-548ap-3p, hsa-miR-29b-2-5p, hsa-miR-5690, hsa-miR-4263, hsa-miR-6742-5p, hsa-miR-6768-3p,
hsa-miR-130b-5p, hsa-miR-30b-5p, hsa-miR-940, hsa-miR-4474-3p, hsa-miR-6069, hsa-miR-4281, hsa-miR-186-5p, hsa-miR-6815-3p, hsa-miR-519e-3p, hsa-miR-3689c, hsa-miR-6888-3p, hsa-miR-8057, hsa-miR-3616-5p, hsa-miR-1252-5p, hsa-miR-186-3p, hsa-miR-576-5p, hsa-miR-4695-5p, hsa-miR-4643, hsa-miR-650, hsa-miR-6730-5p, hsa-miR-497-3p, hsa-miR-532-3p, hsa-miR-103b, hsa-miR-93-5p, hsa-miR-4472,
hsa-miR-6779-5p, hsa-miR-3927-3p, hsa-miR-5697, hsa-miR-4496, hsa-miR-4267, hsa-miR-4478, hsa-miR-21-5p, hsa-miR-25-3p, hsa-miR-4284, hsa-miR-331-3p, hsa-miR-4768-3p, hsa-miR-20a-5p, hsa-miR-4795-5p, hsa-miR-5196-5p, hsa-miR-6780a-5p

microRNA set: negative regulation of circadian rhythm (GO:0042754)
